Organism: Mus musculus (genes given as human orthologs)
Source: Harmonizome dataset MPO Gene-Phenotype Associations
Set type: phenotype
Association: gene-phenotype associations from phenotyping studies of knockout mice
Measurement: association by various assays depending on phenotype

Genes (17):
ANKRD11, CAV1, COL1A2, CTSK, ESR1, ESR2, KLF10, NLRP3, P2RY13, PCOLCE, PDIA3, SIGLEC15, SOST, THRA, TNFRSF11A, WNT16, WWOX

Gene set: abnormal compact bone area
anomaly in the total amount of cross-sectional area of compact bone tissue (Mammalian Phenotype Ontology, MP_0010966)
Link: http://www.informatics.jax.org/searches/Phat.cgi?id=MP:0010966
